Autosomal recessive spastic paraplegia type 46
Homo sapiens, Orphanet rare diseases and associated genes

Autosomal recessive spastic paraplegia type 46 (SPG46) is a rare, complex type of hereditary spastic paraplegia characterized by an onset, in infancy or childhood, of the typical signs of spastic paraplegia (i.e. spastic gait and weakness of the lower limbs) associated with a variety of additional manifestations including upper limb spasticity and weakness, pseudobulbar dysarthria, bladder dysfunction, cerebellar ataxia, cataracts, and cognitive impairment that can progress to dementia. Brain imaging may show thinning of the corpus callosum and mild atrophy of the cerebrum and cerebellum. SPG46 is due to mutations in the GBA2 gene (9p13.2) encoding non-lysosomal glucosylceramidase.

Identifier: ORPHA:320391
Parent terms: is a Autosomal recessive complex spastic paraplegia; is a Rare syndromic intellectual disability without multiple congenital anomalies/dysmorphic syndrome

Associated genes (1):
- GBA2 (glucosylceramidase beta 2): disease-causing germline mutation(s) (loss of function), PMID:23332916
